Organism: Mus musculus
Source: Alliance of Genome Resources disease annotations
Evidence codes: IEA electronic annotation

Associated genes (1):
- Tbl1x (transducin beta like 1 X-linked): implicated via orthology, IEA based on TBL1X (Hsa)

Disease: congenital nongoitrous hypothyroidism 8
A congenital hypothyroidism characterized by relatively mild central hypothyroidism that has material basis in heterozygous or hemizygous mutation in the TBL1X gene on chromosome Xp22.3-p22.2.
Identifier: DOID:0111837
Synonyms: CHNG8; TBL1X-related condition
Parent terms: is a autosomal dominant disease; is a Congenital Nongoitrous Hypothyroidism
